GAD Gene-Disease Associations
Organism: Homo sapiens
Source: Harmonizome
Gene-disease associations curated from genetic association studies

AGTR1, NOS3, TGFB1, UMOD (albuminuria; diabetes mellitus, insulin-dependent; diabetes mellitus, type 1; diabetic nephropathies; diabetic nephropathy; disease cluster belonging to disease group unknown (Genetic Association Database))
INS (amenorrhea; hirsutism; insulin resistance; obesity; oligomenorrhea; polycystic ovary syndrome; disease cluster belonging to disease group metabolic (Genetic Association Database))
GSTM1, GSTP1, GSTT1 (carcinoma; oropharyngeal neoplasms; tumor of oropharynx; disease cluster belonging to disease group cancer (Genetic Association Database))
TGFB3 (cleft palate; cleft lip; disease cluster belonging to disease group developmental (Genetic Association Database))
UGT1A1 (anemia, sickle cell; gallbladder diseases; hyperbilirubinemia; disease cluster belonging to disease group hematological (Genetic Association Database))
ALDH3A2 (sjogren-larsson syndrome; OMIM mapping confirmed by DO. [LS]. (Human Disease Ontology, DOID_14501))
DMD, PPARA, PPARG, PPARGC1A (ventricular dysfunction, left)
AR (body weight; polycystic ovary syndrome; disease cluster belonging to disease group metabolic (Genetic Association Database))
IGF2, INSR (gestational diabetes mellitus)
MTHFR (apoplexy; cerebrovascular disorders; ischemic attack, transient; recurrence; stroke; transient ischemic attack; disease cluster belonging to disease group cardiovascular (Genetic Association Database))
CYP1A1, CYP2D6, GSTM1, GSTT1 (acute lymphocytic leukemia; leukemia, myeloid, acute; precursor cell lymphoblastic leukemia-lymphoma; disease cluster belonging to disease group cancer (Genetic Association Database))
COMT, OPRM1 (crohn disease; pain, postoperative; disease cluster belonging to disease group immune (Genetic Association Database))
GSK3B (dyskinesia, drug-induced; movement disorders; disease cluster belonging to disease group pharmacogenomic (Genetic Association Database))
CYP2C9, CYP2D6 (heart rate; risperidone metabolism; disease cluster belonging to disease group cardiovascular (Genetic Association Database))
PROZ (severe sepsis; A sepsis that results in organ dysfunction, hypotension, or hypofusion of at least one organ. (Infectious Disease Ontology, IDO_0000637))
NPY1R, NPY5R (cholesterol, hdl; triglyceride; disease cluster belonging to disease group metabolic (Genetic Association Database))
PHF11 (late-onset airflow; disease cluster belonging to disease group other (Genetic Association Database))
ADRB3 (reduced low-density lipoprotein particle size; disease cluster belonging to disease group other (Genetic Association Database))
ADRA2C (schizophrenia; autism; alcoholism; attention deficit hyperactivity disorder; cocaine abuse; psychosis, puerperal; disease cluster belonging to disease group psych (Genetic Association Database))
EGFR, KDR, PDGFRA (carcinoma; lymphatic metastasis; uterine cervical neoplasms; disease cluster belonging to disease group cancer (Genetic Association Database))
AGT, F5, MTHFR (abruptio placentae; placenta abruptio; disease cluster belonging to disease group reproduction (Genetic Association Database))
NOS3 (chronic renal failure; disease cluster belonging to disease group renal (Genetic Association Database))
SDHB, SDHD (paragangliomas, head and neck; pheochromocytomas; disease cluster belonging to disease group cancer (Genetic Association Database))
XPC (carcinoma; cocarcinogenesis; nasopharyngeal neoplasms; disease cluster belonging to disease group cancer (Genetic Association Database))
G6PC2, GCK, HK1, SLC30A8 (glycated hemoglobin levels; An A1C measurement is a quantification of glycated A1C hemoglobin in blood used as an index for blood glucose level over several months. (Experimental Factor Ontology, EFO_0004541))
HLA-A, HLA-B, HLA-C, HLA-DRB1 (epidermal necrolysis, toxic; stevens-johnson syndrome; toxic epidermal necrolysis; disease cluster belonging to disease group unknown (Genetic Association Database))
IL6 (genetic predisposition to disease; multiple myeloma; disease cluster belonging to disease group unknown (Genetic Association Database))
FLT3, NPM1 (leukemia, myeloid, acute; xyy karyotype; disease cluster belonging to disease group cancer (Genetic Association Database))
TNF (diabetes mellitus; fatty liver; hepatitis c, chronic; insulin resistance; disease cluster belonging to disease group unknown (Genetic Association Database))
ERCC2, XRCC1 (adenocarcinoma; esophageal neoplasms; oesophageal neoplasm; disease cluster belonging to disease group cancer (Genetic Association Database))
